Organism: Rattus norvegicus
Source: Gene Ontology annotations
Aspect: biological process
Evidence codes: IBA biological aspect of ancestor; IEA electronic annotation; ISO sequence orthology; ISS sequence or structural similarity

Genes annotated directly (6):
- Ramac (RNA guanine-7 methyltransferase activating subunit): involved in, IBA; ISO
- Ncbp1 (nuclear cap binding protein subunit 1): involved in, ISS; IEA; ISO
- Cmtr2 (cap methyltransferase 2): involved in, IBA; IEA; ISO
- Rnmt (RNA (guanine-7-) methyltransferase): involved in, IEA; ISS; IBA; ISO
- Rngtt (RNA guanylyltransferase and 5'-phosphatase): involved in, IEA; IBA; ISO
- Cmtr1 (cap methyltransferase 1): involved in, ISS; IBA; IEA; ISO

GO term: 7-methylguanosine mRNA capping
The sequence of enzymatic reactions by which the mRNA 5' cap structure, an inverted 7-methylguanosine linked via a 5'-5' triphosphate bridge (m7G(5')ppp(5')X) to the first transcribed residue, is added to a nascent transcript. Additional methylation can occur on the ribose sugars of the first and second nucleotides adjacent to the m7G nRNA cap. These methylations are often referred to as N6,2'-O-dimethyladenosine (m6,2A) and N6,2'-O-dimethylguanosine (m6,2G), respectively.
Identifier: GO:0006370
Synonyms: 5' mRNA capping; 5'-end mRNA processing; mRNA capping
Parent terms: is a mRNA processing; is a 7-methylguanosine RNA capping
